NONHSAG055196
Homo sapiens, miEAA, NPInter mature

microRNAs (3):
hsa-miR-3529-5p hsa-miR-379-3p hsa-miR-490-3p
